Organism: Saccharomyces cerevisiae S288C
Source: Alliance of Genome Resources disease annotations
Evidence codes: IEA electronic annotation; ISS sequence or structural similarity

Associated genes (1):
- CDC14 (phosphoprotein phosphatase CDC14): implicated, ISS based on CDC14A (Hsa) PMID:29293958 | implicated via orthology, IEA based on CDC14A (Hsa), Cdc14a (Mmu)

Disease: autosomal recessive nonsyndromic deafness 32
An autosomal recessive nonsyndromic deafness that is characterized by prelingual onset with severe to profound, stable hearing loss and male infertility in some affected men that has material basis in mutation in the CDC14A gene on chromosome 1p21.2.
Identifier: DOID:0110491
Synonyms: autosomal recessive deafness 105; autosomal recessive deafness 32; autosomal recessive deafness 32, with or without immotile sperm; autosomal recessive nonsyndromic deafness 105; AUTOSOMAL RECESSIVE NONSYNDROMIC HEARING LOSS 32; CDC14A-RELATED CONDITION
Parent terms: is a autosomal recessive nonsyndromic deafness
